# complement factor I deficiency

Organism: Homo sapiens
Source: GenCC gene-disease validity submissions

Genes (1):
- CFI (complement factor I): strong (autosomal recessive, Labcorp Genetics (formerly Invitae)) PMID:19065647 PMID:21316765; supportive (autosomal recessive, Orphanet)

Identifier: MONDO:0012594
